Organism: Homo sapiens
Source: Harmonizome dataset GeneRIF Biological Term Annotations
Set type: biological term
Association: gene-biological term associations from literature-supported statements describing functions of genes
Measurement: association by literature curation

Genes (1568):
AARS2, ABCB1, ABCB11, ABCB4, ABCC1, ABCC2, ABCC4, ABCF2, ABCG2, ABI1, ACE, ACHE, ACKR3, ACLY, ACP3, ACRBP, ACSL6, ACTA1, ACTB, ACTN4, ACVR1, ACVR1C, ADAM12, ADAM15, ADAM17,
ADAM19, ADAMTS16, ADAMTS19, ADCYAP1, ADCYAP1R1, ADH4, ADIPOQ, ADIPOR1, ADIPQTL4, ADM, ADORA2A, ADRM1, AFM, AFP, AGA, AGER, AGO1, AGO2, AGPAT2, AGR2, AGR3, AGTR1, AHCYL1, AIFM1, AIMP2,
AKT1, AKT2, AKT3, ALCAM, ALDH1A1, ALK, ALOX15, ALOX5, AMH, AMHR2, ANGPT1, ANGPT2, ANGPTL2, ANKRD1, ANPEP, ANXA11, ANXA3, ANXA4, APC, APEX1, APOA1, APOA4, APOBEC3B, APOE, APPL1,
AQP1, AQP5, AR, AREG, ARHGDIB, ARHGEF6, ARID1A, ARID3B, ARL11, ARMCX2, ARRB1, ASAH1, ASAP1, ASNS, ASPM, ASS1, ATAD2, ATF5, ATG4A, ATG9A, ATM, ATP5F1B, ATP7A, ATP7B, ATR,
AURKA, AURKB, AXIN2, AXL, B2M, B3GALT4, B3GALT5, BABAM1, BACH2, BAD, BAG3, BAGE, BARD1, BAX, BBC3, BCAR1, BCKDHB, BCL10, BCL2, BCL2L1, BCL2L11, BDNF, BECN1, BID, BIRC2,
BIRC3, BIRC5, BIRC6, BIRC7, BMI1, BMP15, BMP2, BMP4, BMP7, BMPR1A, BMPR1B, BMPR2, BNC2, BOK, BRAF, BRCA1, BRCA2, BRCA3, BRD7, BRIP1, BRMS1, BSG, BST1, BTG3, BTN3A1,
BUB1, BUB1B, C19orf33, C1QBP, CA9, CABLES1, CACNA1G, CACNA1H, CADM1, CALB2, CALCA, CALR, CAMK2D, CAMK4, CAMP, CAPG, CAPN1, CAPN2, CARD10, CASP1, CASP10, CASP3, CASP4, CASP5, CASP8,
CATSPERZ, CAV1, CAVIN3, CBFB, CBR3, CBS, CCBE1, CCL11, CCL18, CCL2, CCL25, CCL5, CCN1, CCN2, CCNA1, CCNA2, CCNB1, CCND1, CCND3, CCNE1, CCNE2, CCNG2, CCR7, CCR9, CD163,
CD164, CD200, CD226, CD24, CD247, CD274, CD276, CD34, CD40, CD44, CD59, CD63, CD68, CD80, CD82, CD86, CD9, CDCP1, CDH1, CDH17, CDH2, CDH3, CDK1, CDK12, CDK2,
CDK20, CDK4, CDK6, CDKN1A, CDKN1B, CDKN1C, CDKN2A, CDKN2B, CDKN2C, CDKN2D, CDKN3, CDX2, CEACAM3, CEACAM6, CENPA, CES2, CFL1, CFLAR, CGA, CGB5, CHAC1, CHD1L, CHD5, CHEK1, CHEK2,
CHFR, CHI3L1, CHL1, CHMP4C, CHP2, CHRD, CHST2, CIAPIN1, CIP2A, CITED2, CLDN1, CLDN10, CLDN3, CLDN4, CLDN5, CLDN7, CLIC1, CLIC4, CLIP1, CLSPN, CLU, CMTM5, CNTN4, CNTN6, COL11A1,
COL12A1, COL18A1, COL1A1, COL1A2, COL21A1, COPS5, CRABP1, CREB1, CREBBP, CRH, CRHR1, CRIPTO, CRISP3, CRK, CRKL, CRP, CRYAB, CSE1L, CSF1R, CSF3, CSNK1E, CSTB, CTAG1B, CTAG2, CTBP2,
CTCFL, CTNNA1, CTNNB1, CTNND1, CTSB, CTSD, CTSL, CTTN, CUZD1, CX3CR1, CXADR, CXCL1, CXCL12, CXCL16, CXCL2, CXCL8, CXCR2, CXCR3, CXCR4, CXCR6, CYGB, CYP11A1, CYP17A1, CYP19A1, CYP1A1,
CYP1A2, CYP1B1, CYP24A1, CYP2E1, CYP3A4, DACH1, DACH2, DAPK1, DAXX, DAZL, DCC, DDB2, DDR1, DDX4, DEK, DESI2, DFFA, DIABLO, DIAPH2, DIAPH3, DICER1, DIRAS3, DKK1, DKK2, DKK3,
DLC1, DLEC1, DLL1, DLX5, DMC1, DNAJC15, DNMT1, DNMT3A, DNMT3B, DNMT3L, DOCK1, DOK1, DPEP1, DPH1, DPP4, DPP8, DPP9, DPYD, DRD2, DROSHA, DUSP1, DUSP6, DYNLRB1, DYRK1B, E2F1,
E2F2, E2F3, E2F5, E2F7, EBAG9, EDN1, EDNRA, EEF1A1, EEF1A2, EFEMP1, EFNA1, EFNB2, EGF, EGFR, EGR1, EHF, EIF4E, EIF4EBP1, EIF4ENIF1, EIF5A, EIF5A2, EIF6, ELAPOR1, ELAVL1, ELMO1,
ELN, EMP2, EMSY, ENG, ENPP2, ENTPD1, EPAS1, EPB41L3, EPCAM, EPHA1, EPHA2, EPHA5, EPHB1, EPHB4, EPHX1, EPO, EPOR, EPS8, ERAP1, ERBB2, ERBB3, ERBB4, ERCC1, ERCC2, ERCC3,
ERCC5, EREG, ERG, ERVW-1, ESR1, ESR2, ESRRA, ETS1, ETV4, ETV5, EXO1, EYA2, EZH2, EZR, F2R, F3, F7, FANCA, FANCD2, FANCF, FAP, FAS, FASLG, FASN, FAU,
FBLN1, FBLN5, FBN3, FBXO32, FBXO5, FBXW7, FCN2, FCN3, FDCSP, FDX1, FERMT3, FGF1, FGF18, FGF2, FGF4, FGF7, FGF8, FGF9, FGFR1, FGFR2, FGFR3, FGFR4, FGFRL1, FGR, FH,
FHL2, FIGLA, FILIP1L, FKBP10, FLI1, FLT1, FLT4, FMR1, FN1, FOLR1, FOS, FOXE1, FOXL2, FOXM1, FOXO1, FOXO3, FOXO4, FOXP3, FRA6E, FRA9E, FRAT1, FSCN1, FSCN2, FSHB, FSHR,
FST, FSTL3, FURIN, FUT1, FUT2, FUT3, FZD1, GAB2, GADD45A, GAGE1, GALNT1, GALNT4, GALT, GAPDH, GAS6, GATA3, GATA4, GATA5, GATA6, GBGT1, GCLC, GDF15, GDF2, GDF9, GDI1,
GET3, GGNBP2, GGT1, GHRL, GHSR, GIPC1, GJA1, GJB2, GLI1, GLUD1, GNA12, GNAS, GNL3, GNRH1, GNRH2, GNRHR, GNRHR2, GOLPH3, GPC1, GPC3, GPC6, GPER1, GPLD1, GPR3, GPR4,
GPR55, GPR68, GPX3, GRB7, GREB1, GRIA2, GRN, GRPR, GSC, GSK3A, GSK3B, GSTM1, GSTM2, GSTO2, GSTP1, GSTT1, GTF2A1, GUCY2C, GULP1, GZMA, GZMB, H19, H2BC15, HAAO, HARS2,
HAS1, HAS2, HAS3, HAVCR2, HBEGF, HDAC1, HDAC3, HDAC9, HES1, HFE, HFM1, HGF, HIF1A, HILPDA, HIPK2, HLA-A, HLA-B, HLA-C, HLA-DMB, HLA-DQA1, HLA-DQB1, HLA-DRA, HLA-DRB1, HLA-G, HMGA1,
HMGA2, HMGB1, HMOX1, HNF1B, HNF4A, HORMAD1, HOXA10, HOXA9, HOXB13, HOXB5, HOXB8, HOXD1, HOXD10, HPGD, HPSE, HRAS, HS6ST1, HS6ST2, HSD11B1, HSD11B2, HSD17B1, HSD17B12, HSD17B4, HSD17B7, HSD3B1,
HSD3B2, HSP90AB1, HSPA5, HSPB1, HSPB2, HSPB6, HSPD1, HSPE1, HTATIP2, HTR1A, HTR1B, HTR2B, HTR4, HTRA1, HTRA3, HUS1, HYAL1, HYAL2, ICAM1, ID1, IDE, IFI27, IFITM1, IFNG, IFT38,
IGF1, IGF1R, IGF2, IGF2BP1, IGF2BP2, IGF2BP3, IGF2R, IGFBP1, IGFBP2, IGFBP3, IGFBP4, IGFBP5, IKBKB, IKBKE, IKZF1, IL10, IL13, IL13RA2, IL15, IL16, IL17A, IL17RD, IL18, IL18BP, IL18R1,
IL1A, IL1B, IL1R1, IL1R2, IL1RN, IL23R, IL27, IL4, IL6, IL6R, IL7, ILF3, ILK, ING1, ING4, INHA, INHBA, INHBB, INHBC, INPP4B, INSL3, INSR, INSRR, IP6K2, IQGAP1,
IRAK1, IRS1, IRS2, IRS4, ISG15, IST1, ITGA2, ITGA5, ITGAE, ITGAV, ITGAX, ITGB1, ITGB3, ITGB4, ITGB5, ITGB6, ITIH2, JAG1, JAK2, JAK3, JAM3, JAZF1, JUN, JUND, KCNH1,
KCNK10, KCNK2, KCNK9, KDR, KEAP1, KIF11, KIF14, KIFC1, KIR2DL2, KISS1, KISS1R, KIT, KITLG, KL, KLB, KLF11, KLF5, KLF6, KLF8, KLK1, KLK10, KLK11, KLK13, KLK15, KLK3,
KLK5, KLK6, KLK7, KLK8, KLRK1, KPNA2, KRAS, KRT10, KRT17, KRT19, KRT7, L1CAM, L1RE1, LAG3, LAMA2, LAMB1, LAMC1, LAMC2, LAMP1, LAMTOR5, LAPTM4B, LARS2, LASP1, LATS2, LCN2,
LEFTY2, LEP, LEPQTL1, LEPR, LGALS1, LGALS3, LGALS3BP, LGALS7, LGMN, LGR5, LHB, LHCGR, LHX8, LIF, LIMK1, LIN28A, LIN28B, LINCMD1, LMNA, LMX1B, LOC390998, LOX, LOXL1, LPAR1, LPAR2,
LPAR3, LRP1, LTB4R, LTB4R2, LTBP1, LTF, LUM, LY75, LZTS1, MACC1, MAD1L1, MAD2L1, MAD2L2, MAGEA1, MAGEA3, MAGEC1, MAL, MAL2, MAP2K1, MAP2K2, MAP2K4, MAP3K1, MAP3K11, MAP3K14, MAP3K3,
MAPK1, MAPK10, MAPK14, MAPK3, MAPK7, MAPK8, MASP2, MBL2, MCAM, MCL1, MCM2, MCM3, MCM5, MCM7, MCM8, MCPH1, MDK, MDM2, MDM4, MECOM, MED1, MEG3, MEN1, MEOX1, MEST,
MET, MFAP5, MGMT, MGP, MICA, MICB, MIEN1, MIF, MIR100, MIR101-1, MIR101-2, MIR106A, MIR10B, MIR1236, MIR125A, MIR125B1, MIR128-1, MIR128-2, MIR130A, MIR130B, MIR133A1, MIR135A1, MIR139, MIR140, MIR141,
MIR145, MIR146A, MIR148A, MIR148B, MIR152, MIR155, MIR15A, MIR181B1, MIR182, MIR183, MIR185, MIR191, MIR193A, MIR195, MIR196A2, MIR199A1, MIR199A2, MIR199B, MIR200A, MIR200B, MIR200C, MIR205, MIR206, MIR21, MIR210,
MIR212, MIR214, MIR217, MIR22, MIR221, MIR222, MIR223, MIR23A, MIR23B, MIR25, MIR26A1, MIR27A, MIR29B1, MIR302B, MIR30A, MIR30E, MIR31, MIR335, MIR34C, MIR370, MIR375, MIR376C, MIR378A, MIR425, MIR429,
MIR449A, MIR449B, MIR484, MIR485, MIR490, MIR497, MIR506, MIR519A1, MIR519A2, MIR532, MIR569, MIR591, MIR642A, MIR7-1, MIR7-2, MIR7-3, MIR718, MIR9-1, MIR96, MIR98, MIR99A, MIRLET7A3, MIRLET7B, MIRLET7F1, MIRLET7F2,
MIRLET7I, MKI67, MLH1, MLLT11, MME, MMP1, MMP11, MMP12, MMP13, MMP14, MMP15, MMP2, MMP24, MMP27, MMP3, MMP7, MMP9, MPO, MRE11, MSH2, MSH3, MSH4, MSH5, MSH6, MSLN,
MSMB, MST1R, MT-ATP6, MTA1, MTDH, MTERF1, MTHFD1, MTHFR, MTOR, MUC1, MUC13, MUC16, MUC2, MUC4, MUC5AC, MVP, MYC, MYCN, MYD88, MYO18B, MYO6, NACC1, NAMPT, NANOG, NANOS3,
NAP1L1, NAPSA, NASP, NAT2, NBN, NBR1, NCAM1, NCOA1, NCOA3, NCR3, NDRG1, NDUFS3, NECTIN4, NEDD9, NEK11, NEK2, NEO1, NES, NEWENTRY, NF1, NFE2L2, NFKB1, NFKB2, NFKBIA, NFKBIB,
NGF, NID2, NINL, NKX2-1, NLK, NLRP5, NME1, NOB1, NOBOX, NOD2, NODAL, NOS2, NOS3, NOTCH1, NOTCH3, NPFFR1, NPM1, NPPB, NPY, NQO1, NR1I2, NR2F2, NR3C1, NR4A1, NR4A2,
NR5A1, NR5A2, NRF1, NRG1, NRIP1, NRP1, NSD2, NT5E, NTN1, NTRK1, NTRK2, NUCB2, OCIAD1, OCIAD2, OGFR, OGG1, OPCML, OSM, OSMR, OVGP1, OXTR, P2RX7, P2RY2, PAEP, PAK1,
PAK4, PAK5, PALB2, PAPPA, PAQR5, PAQR7, PAQR8, PARP1, PAX2, PAX8, PBX1, PBX2, PCMT1, PCNA, PCSK6, PDCD4, PDCD6, PDGFA, PDGFB, PDGFC, PDGFD, PDGFRA, PDGFRB, PDIA3, PDPN,
PEA15, PEBP1, PEBP4, PEG3, PELP1, PES1, PGC, PGF, PGR, PGRMC1, PGRMC2, PHB1, PHB1P3, PI3, PIK3CA, PIK3CG, PINX1, PITX2, PKM, PKN1, PLA2G4C, PLAAT3, PLAAT4, PLAGL1, PLAT,
PLAU, PLAUR, PLD2, PLK1, PLPP1, PLSCR1, PLXNA3, PLXNB1, PLXND1, PMAIP1, PMS2, PNKD, POF1B, POLB, POLE, POLG, POLQ, POMC, PON1, POSTN, POU5F1, PPARA, PPARD, PPARG, PPARGC1A,
PPM1D, PPP1R13L, PPP2R1A, PPP2R5D, PRAME, PRDM2, PRDX1, PRDX3, PRDX6, PRKAA1, PRKAA2, PRKAB1, PRKAB2, PRKACA, PRKAG1, PRKAG2, PRKCA, PRKCE, PRKCI, PRKCZ, PRKDC, PRKG1, PRKN, PRL, PRLR,
PRMT5, PROK1, PROM1, PRP4K, PRSS55, PRSS8, PSAP, PSD3, PSMB5, PSMC3IP, PSME1, PSPC1, PTAFR, PTCH1, PTEN, PTGDS, PTGER2, PTGER4, PTGFR, PTGS1, PTGS2, PTK2, PTK2B, PTK6, PTP4A3,
PTPA, PTPN1, PTPN12, PTPN6, PTTG1, PTX3, PVT1, PXN, PYCARD, PYGO2, RAB25, RAB31, RAB5A, RAC1, RAD50, RAD51, RAD51AP1, RAD51B, RAD51C, RAD51D, RAD52, RAD9A, RAF1, RAN, RARB,
RASSF1, RASSF2, RB1, RBBP8, RBL2, RBM17, RBM3, RBP1, RBP4, RCAN1, RCHY1, RDH12, RECK, RECQL, REG4, RELA, RELB, RETN, RFC3, RGS10, RGS17, RHBDF2, RHOA, RHOC, RICTOR,
RLN1, RNASE2, RNASET2, RNF4, RNF43, ROBO1, ROCK1, RPL4, RPLP0, RPS4X, RPS6KB1, RRAD, RRM2, RSF1, RSPO1, RSPO2, RUNX1, RUNX2, RUNX3, RWDD3, S100A1, S100A4, S100A6, S100A8, S100A9,
S100P, SAA1, SALL2, SALL4, SAT1, SATB1, SCAF1, SCARA3, SCD, SCGB1D2, SCGB2A1, SCGB2A2, SCGB3A1, SCN5A, SDC1, SDC2, SELENBP1, SEMA3B, SEMA3C, SEMA3E, SEMA3F, SERBP1, SERPINB11, SERPINB3, SERPINB5,
SERPINE1, SERPINF1, SET, SETX, SFN, SFRP1, SFRP2, SFRP4, SFRP5, SHBG, SHC1, SHMT1, SIGLEC11, SIK2, SIK3, SIRT1, SIRT3, SKAP1, SKIL, SKP2, SLC25A5, SLC28A3, SLC29A1, SLC29A2, SLC29A4,
SLC2A1, SLC2A3, SLC2A4, SLC31A1, SLC31A2, SLC34A2, SLC5A1, SLC5A5, SLC6A2, SLC7A5, SLCO1B1, SLCO1B3, SLFN11, SLIT2, SLIT3, SLPI, SMAD1, SMAD3, SMAD4, SMAD5, SMAD6, SNAI1, SNAI2, SNCG, SOCS1,
SOCS2, SOCS3, SOD1, SOD2, SOHLH2, SOX2, SOX4, SOX7, SOX9, SP1, SPA17, SPARC, SPATA2, SPDEF, SPEN, SPHK1, SPINT1, SPINT2, SPO11, SPON1, SPP1, SRA1, SRC, SREBF1, SRSF1,
SRSF3, SRY, SST, ST14, ST3GAL5, STAG3, STAR, STAT1, STAT3, STAT5A, STAT5B, STC1, STIP1, STK11, STMN1, STS, STUB1, STX2, SULF1, SULT1A1, SULT1E1, SUZ12, SYCE1, SYNE1, TACSTD2,
TAL2, TBX3, TCEAL7, TCF7L2, TCIM, TECTA, TEK, TERC, TERT, TES, TFAM, TFF1, TFPI, TFPI2, TG, TGFA, TGFB1, TGFB2, TGFB3, TGFBI, TGFBR1, TGFBR2, TGFBR3, TGM2, THBD,
THBS1, THEMIS2, THPO, THRB, THY1, TIAM1, TIMP1, TIMP2, TIMP3, TIPARP, TIPE2, TK1, TLE3, TLR4, TLR9, TMEM259, TMEM97, TMPRSS2, TMSB10, TMSB4X, TNC, TNF, TNFAIP3, TNFAIP8, TNFRSF10A,
TNFRSF12A, TNFRSF1A, TNFRSF1B, TNFSF10, TNFSF12, TNS4, TOP1, TOP2A, TOP2B, TOPBP1, TP53, TP53BP1, TP53INP1, TP63, TP73, TPD52, TPM1, TPM2, TPM3, TPM4, TPT1, TRA2B, TRIM25, TRIM27, TRIM37,
TRO, TRPC3, TSC22D1, TSC22D3, TSG101, TSGA10, TSHR, TSPAN1, TUBB3, TUSC3, TWIST1, TWIST2, TXN, TYMP, TYMS, UBE2I, UBE4A, UBQLN1, UBR5, UCHL1, UCN, UCP2, UGT1A1, ULBP2, UNC45A,
UNC93A, UQCRC1, URI1, USP14, USP2, USP36, UTP14C, UTRN, VASH2, VAV1, VCAM1, VCAN, VCP, VDR, VEGFA, VEGFB, VEGFC, VEGFD, VGF, VGLL3, VHL, VIM, VPS37A, VSIG1, VTCN1,
VTN, WASF1, WDFY2, WDR1, WDR77, WEE1, WFDC2, WIF1, WNT1, WNT11, WNT2B, WNT4, WNT5A, WNT7A, WRAP53, WT1, WWOX, XAF1, XCR1, XDH, XIAP, XPA, XPC, XPO1, XPO5,
XRCC1, XRCC2, XRCC3, YAP1, YBX1, YBX2, YWHAZ, ZBTB10, ZEB1, ZEB2, ZIC1, ZMIZ1, ZMYND10, ZNF217, ZNF300, ZNF350, ZNF365, ZNF385B

Set: ovarian
